# protein tetramerization

Organism: Pseudomonas aeruginosa PAO1
Source: Gene Ontology annotations
Aspect: biological process
Evidence codes: IDA direct assay; IEA electronic annotation

The formation of a protein tetramer, a macromolecular structure consisting of four noncovalently associated identical or nonidentical subunits.

Genes annotated directly (2):
- secB (preprotein translocase subunit SecB): involved in, IEA
- wbpB (UDP-N-acetyl-2-amino-2-deoxy-D-glucuronate oxidase): involved in, IDA PMID:20690587

Further genes annotated to more specific terms (1):
- PA0743 (NAD-dependent L-serine dehydrogenase)

Identifier: GO:0051262
Synonyms: protein tetramer assembly; protein tetramer biosynthesis; protein tetramer biosynthetic process; protein tetramer formation
Parent terms: is a protein complex oligomerization
Child terms with annotated genes: protein homotetramerization (1)
